Compound: PD227980
Species: Homo sapiens
Database: Probes & Drugs

Targets (12):
- ALDH1A1 (aldehyde dehydrogenase 1 family member A1): biochemical pActivity 4.8
- ALOX15 (arachidonate 15-lipoxygenase): biochemical pActivity 4.6
- CASP1 (caspase 1): biochemical pActivity 5.0
- GLA (galactosidase alpha): biochemical pActivity 4.35
- HPGD (15-hydroxyprostaglandin dehydrogenase): biochemical pActivity 4.75
- HSD17B10 (hydroxysteroid 17-beta dehydrogenase 10): biochemical pActivity 4.5
- KDM4E (lysine demethylase 4E): biochemical pActivity 4.6
- MAPK1 (mitogen-activated protein kinase 1): biochemical pActivity 4.8
- MAPT (microtubule associated protein tau): biochemical pActivity 5.15
- NPSR1 (neuropeptide S receptor 1): biochemical pActivity 6.0
- TGR: biochemical pActivity 4.45
- TSHR (thyroid stimulating hormone receptor): biochemical pActivity 4.6
